GO term: meiotic cell cycle
Species: Candida dubliniensis CD36
Database: Gene Ontology annotations
Description: Progression through the phases of the meiotic cell cycle, in which canonically a cell replicates to produce four offspring with half the chromosomal content of the progenitor cell via two nuclear divisions.
Identifier: GO:0051321
Parent terms: is a cell cycle; is a reproductive process; part of sexual reproduction
Child terms with annotated genes: sexual sporulation (16); meiotic cell cycle process (63)
Aspect: biological process
Evidence codes: IEA electronic annotation

Genes annotated directly (1):
- SPO22 (Spo22p): acts upstream of or within, IEA

Further genes annotated to more specific terms (63):
CDC54, CMD1, SSO2, CD36_34770, MPH1, PGA4, PDS5, MRE11, PPH21, DLH1, MSH3, YPT31, CDC5, CD36_83980, CDC47, POL2, HYS2, SEC14, HRR25, TOP2, CD36_32900, CDC46, CDC28, RAD57, HSE1,
PHHB, CLB2, CD36_65610, RAD53, CD36_54400, CDC10, CD36_12670, VPS27, CD36_27700, MCM2, CD36_21800, VPS34, MAD2, BUB1, CLB4, SPO11, CD36_46130, IPL1, VPS17, CD36_29310, RFA1, SKP1, RAD51, MEC1, RAD1,
TPS1, IME2, MCM6, TEL1, HTA1, NUF2, TPD3, RAD54, KAR3, SEC8, CD36_10560, NTH1, MCM3
